pericyte, large intestine
Homo sapiens, Human Reference Atlas ASCT+B tables

Located in: lamina propria; muscularis mucosa; submucosa; gut associated lymphoid tissue (GALT)/Isolated lymphoid follicles (ILF); circular muscle layer; myenteric plexus of Auerbach; longitudinal muscle layer; subserosa; adventitia; vessel
Organ: large intestine
References: PMID:2618659; https://doi.org/10.1111/j.1440-1827.1989.tb02421.x; PMID:12969318; https://doi.org/10.1034/j.1600-065x.2003.00072.x; PMID:24997029

Gene markers (2):
- PDGFRB (platelet derived growth factor receptor beta)
- PECAM1 (platelet and endothelial cell adhesion molecule 1)

Protein markers (2):
PDGFRB, PECAM1
